Organism: Homo sapiens
Source: miEAA, NPInter precursor

microRNAs (1):
hsa-mir-30c-1

microRNA set: FTSJ1
